GO0060644 mammary gland epithelial cell differentiation
Mus musculus, miEAA, miRWalk GO mature

microRNAs (12):
mmu-miR-326-3p, mmu-miR-9-5p, mmu-miR-425-5p, mmu-miR-190a-5p, mmu-miR-17-5p, mmu-miR-155-5p, mmu-miR-324-5p, mmu-miR-758-3p, mmu-miR-181a-5p, mmu-miR-7b-5p, mmu-miR-125b-5p, mmu-miR-466h-5p
